# CREBZF (CREB/ATF bZIP transcription factor)

Organism: Homo sapiens
Source: RegNetwork

Targets (1):
HCFC1
